# cytoplasmic side of plasma membrane

Organism: Homo sapiens
Source: Gene Ontology annotations
Aspect: cellular component
Evidence codes: IBA biological aspect of ancestor; IC inferred by curator; IDA direct assay; IEA electronic annotation; IMP mutant phenotype; ISS sequence or structural similarity; NAS non-traceable author statement; TAS traceable author statement

The leaflet of the plasma membrane that faces the cytoplasm, including any protein embedded in, attached to, or peripherally associated with it.

Genes annotated directly (99):
- ACP1 (acid phosphatase 1): located in, IDA PMID:10940933
- ADCY3 (adenylate cyclase 3): is active in, ISS (part of olfactory epithelium)
- AJAP1 (adherens junctions associated protein 1): is active in, IBA | located in, IDA (part of epithelial cell) PMID:14595118
- AKAP5 (A-kinase anchoring protein 5): located in, IDA PMID:22343722
- ALOX15 (arachidonate 15-lipoxygenase): located in, IDA PMID:17052953
- ANK1 (ankyrin 1): located in, IDA (part of T cell) PMID:12354383
- AP2A1 (adaptor related protein complex 2 subunit alpha 1): located in, NAS PMID:29184887
- AP2A2 (adaptor related protein complex 2 subunit alpha 2): located in, NAS PMID:29184887
- AP2B1 (adaptor related protein complex 2 subunit beta 1): located in, NAS PMID:29184887
- AP2M1 (adaptor related protein complex 2 subunit mu 1): located in, NAS PMID:29184887
- AP2S1 (adaptor related protein complex 2 subunit sigma 1): located in, NAS PMID:29184887
- BAIAP2 (BAR/IMD domain containing adaptor protein 2): located in, IDA PMID:38149472
- CACNB4 (calcium voltage-gated channel auxiliary subunit beta 4): located in, TAS PMID:16385006
- CDH1 (cadherin 1): located in, IDA PMID:20189993
- CDK16 (cyclin dependent kinase 16): located in, IDA PMID:22184064
- CGAS (cyclic GMP-AMP synthase): is active in, IDA PMID:39694035
- CHMP4A (charged multivesicular body protein 4A): is active in, IBA | located in, IDA PMID:18209100
- CHMP4B (charged multivesicular body protein 4B): is active in, IBA | located in, IDA PMID:18209100
- CNP (2',3'-cyclic nucleotide 3' phosphodiesterase): located in, IDA PMID:38167610
- CYLD (CYLD lysine 63 deubiquitinase): colocalizes with, IDA PMID:20194890
- DLG1 (discs large MAGUK scaffold protein 1): located in, IDA (part of kidney cell) PMID:21615688
- DSG1 (desmoglein 1): located in, IDA PMID:7983064
- EPN3 (epsin 3): located in, IDA PMID:20709745
- ESYT2 (extended synaptotagmin 2): located in, IMP PMID:23791178
- ESYT3 (extended synaptotagmin 3): located in, IDA PMID:23791178
- FADD (Fas associated via death domain): is active in, IC PMID:8565075
- FER (FER tyrosine kinase): located in, IDA PMID:19738202
- FERMT2 (FERM domain containing kindlin 2): located in, IDA PMID:21325030
- FES (FES proto-oncogene, tyrosine kinase): located in, IDA PMID:18046454; IDA PMID:19001085
- G6PD (glucose-6-phosphate dehydrogenase): located in, IDA PMID:743300
- GEM (GTP binding protein overexpressed in skeletal muscle): located in, IDA PMID:7912851
- GM2A (ganglioside GM2 activator): is active in, IBA | located in, IEA
- GNA11 (G protein subunit alpha 11): is active in, IDA PMID:18703424 | located in, IEA
- GNA12 (G protein subunit alpha 12): is active in, IDA PMID:15240885; IEA
- GNA13 (G protein subunit alpha 13): is active in, IDA PMID:10747909
- GNAI1 (G protein subunit alpha i1): is active in, IDA PMID:12135370 | located in, IDA PMID:17635935; IDA PMID:26766442; IEA
- GNAI2 (G protein subunit alpha i2): located in, IDA PMID:17635935; IEA
- GNAI3 (G protein subunit alpha i3): located in, IDA PMID:17635935; IEA
- GNAL (G protein subunit alpha L): is active in, ISS; IEA
- GNAO1 (G protein subunit alpha o1): is active in, IDA PMID:33408414; IEA | located in, IEA
- GNAQ (G protein subunit alpha q): is active in, IDA PMID:12135370; IDA PMID:18703424; IDA PMID:27276689 | located in, IDA PMID:19001095; IEA
- GNAS (GNAS complex locus): is active in, IDA PMID:12135370
- HCK (HCK proto-oncogene, Src family tyrosine kinase): located in, IMP PMID:11904303
- IQGAP1 (IQ motif containing GTPase activating protein 1): located in, IDA PMID:22493426
- JAK1 (Janus kinase 1): is active in, IC PMID:1848670; IC PMID:20974963; IDA PMID:8272873
- JAK2 (Janus kinase 2): is active in, IDA PMID:12023369; IC PMID:20974963; IDA PMID:8272873
- JAK3 (Janus kinase 3): is active in, IC PMID:7973659
- KAT2A (lysine acetyltransferase 2A): is active in, IDA PMID:39694035
- KCNAB1 (potassium voltage-gated channel subfamily A regulatory beta subunit 1): located in, IDA PMID:17540341
- KCNIP1 (potassium voltage-gated channel interacting protein 1): located in, IDA PMID:10676964
- KRAS (KRas proto-oncogene, GTPase): located in, IDA PMID:23698361
- LDLRAP1 (low density lipoprotein receptor adaptor protein 1): located in, IDA PMID:14528014
- LILRB4 (leukocyte immunoglobulin like receptor B4): located in, TAS PMID:9151699
- LITAF (lipopolysaccharide induced TNF factor): located in, IDA PMID:27582497
- LYN (LYN proto-oncogene, Src family tyrosine kinase): is active in, IDA PMID:11823534
- MAP2K2 (mitogen-activated protein kinase kinase 2): located in, IDA (part of kidney cell) PMID:21615688
- MIEN1 (migration and invasion enhancer 1): located in, IDA PMID:21628459
- MYH9 (myosin heavy chain 9): located in, IDA PMID:15064761; IEA
- MYO1F (myosin IF): is active in, IDA PMID:39694035
- NCF1 (neutrophil cytosolic factor 1): located in, IDA PMID:12356722
- NLRP10 (NLR family pyrin domain containing 10): located in, IDA PMID:22672233
- NPHS2 (NPHS2 stomatin family member, podocin): located in, IDA PMID:11786407; IEA
- OSBPL2 (oxysterol binding protein like 2): located in, IDA PMID:30581148
- PALM (paralemmin): located in, TAS PMID:9813098
- PGM5 (phosphoglucomutase 5): located in, IDA PMID:10867799
- PITPNM2 (phosphatidylinositol transfer protein membrane associated 2): is active in, IDA PMID:25887399
- PKP4 (plakophilin 4): located in, IDA PMID:17115030
- PLCD1 (phospholipase C delta 1): is active in, IDA PMID:15331768 | located in, IDA PMID:11706040; IEA
- PLCD3 (phospholipase C delta 3): located in, IDA PMID:11706040; IEA
- PLCD4 (phospholipase C delta 4): located in, IDA PMID:11706040; IEA
- PPP3CA (protein phosphatase 3 catalytic subunit alpha): colocalizes with, IDA PMID:22343722
- PRMT8 (protein arginine methyltransferase 8): located in, IDA PMID:26876602
- PTEN (phosphatase and tensin homolog): located in, IDA PMID:10940933
- PTP4A1 (protein tyrosine phosphatase 4A1): located in, IDA PMID:10940933
- PTPN22 (protein tyrosine phosphatase non-receptor type 22): located in, IDA PMID:10940933
- PTPN3 (protein tyrosine phosphatase non-receptor type 3): is active in, IBA | located in, IDA PMID:10940933
- PTPN4 (protein tyrosine phosphatase non-receptor type 4): is active in, IBA | located in, IDA PMID:10940933
- PTPN7 (protein tyrosine phosphatase non-receptor type 7): located in, IDA PMID:10940933
- PTPRC (protein tyrosine phosphatase receptor type C): located in, NAS (part of T cell) PMID:15661907
- RAB21 (RAB21, member RAS oncogene family): located in, IDA PMID:15561770
- RACGAP1 (Rac GTPase activating protein 1): located in, IDA PMID:23235882
- RASA3 (RAS p21 protein activator 3): located in, IDA PMID:10828023
- RASGRP4 (RAS guanyl releasing protein 4): located in, IDA PMID:11956218; IEA
- RGS1 (regulator of G protein signaling 1): is active in, IBA | located in, IDA PMID:10480894
- RGS8 (regulator of G protein signaling 8): is active in, IBA | located in, ISS
- RHOA (ras homolog family member A): located in, IDA PMID:1328215
- RNF31 (ring finger protein 31): located in, IEA; ISS PMID:20614026
- S100A6 (S100 calcium binding protein A6): located in, IDA PMID:19724273
- SHROOM4 (shroom family member 4): located in, IDA PMID:16249884
- SNX18 (sorting nexin 18): located in, IDA PMID:20427313
- SNX5 (sorting nexin 5): located in, IDA PMID:15561769; IDA PMID:18854019
- SOCS3 (suppressor of cytokine signaling 3): is active in, IDA PMID:9727029
- SPTA1 (spectrin alpha, erythrocytic 1): located in, TAS PMID:10950304; IEA
- SPTB (spectrin beta, erythrocytic): located in, TAS PMID:10950304
- SYAP1 (synapse associated protein 1): located in, IDA PMID:23300339
- TH (tyrosine hydroxylase): located in, IDA PMID:12457228
- TRADD (TNFRSF1A associated via death domain): is active in, IC PMID:7758105
- TRAF2 (TNF receptor associated factor 2): is active in, IC PMID:8565075 | located in, ISS; IEA
- TYK2 (tyrosine kinase 2): is active in, IC PMID:7528775

Genes annotated directly: located in, ISS; IEA (6):
EFCAB7, CYTH1, FARP1, BIRC2, MYZAP, HTRA2

Genes annotated directly: is active in, IBA | located in, ISS; IEA (7):
TRAF6 STAC2 STAC RGS2 TRAF3 STAC3 TRAF5

Genes annotated directly: located in, ISS (7):
- IKBKB (inhibitor of nuclear factor kappa B kinase subunit beta)
- DIABLO (diablo IAP-binding mitochondrial protein)
- CHUK (component of inhibitor of nuclear factor kappa B kinase complex)
- DNAJA3 (DnaJ heat shock protein family (Hsp40) member A3)
- SYT6 (synaptotagmin 6)
- KCNAB2 (potassium voltage-gated channel subfamily A regulatory beta subunit 2)
- JUP (junction plakoglobin)

Genes annotated directly: is active in, IBA (14):
CHMP4BP1, CHMP4C, CHMP7, RGS13, RGS16, RGS17, RGS18, RGS19, RGS20, RGS21, RGS4, RGS5, SAMD10, SAMD12

Genes annotated directly: located in, IEA (9):
- ASPSCR1 (ASPSCR1 tether for SLC2A4, UBX domain containing)
- ATP2C2 (ATPase secretory pathway Ca2+ transporting 2)
- CD2 (CD2 molecule)
- GNA14 (G protein subunit alpha 14)
- GPHN (gephyrin)
- KIT (KIT proto-oncogene, receptor tyrosine kinase)
- MYH10 (myosin heavy chain 10)
- NTSR1 (neurotensin receptor 1)
- SLC4A1 (solute carrier family 4 member 1 (Diego blood group))

Complexes and other annotated entities (2):
- AP-2 Adaptor complex, alpha2 variant: located in, NAS PMID:29184887
- AP-2 Adaptor complex, alpha1 variant: located in, NAS PMID:29184887

Further genes annotated to more specific terms (36):
MCF2L GNGT2 GNB4 GNG7 GNB5 GNGT1 GNB2 PLEKHA4 GNG12 RYR2 TRAF3IP2 TGM3 GNG13 GNG3 GNG14 GNG11 GNG2 TIRAP MYD88 C2CD2L GNB3 GNB1 GNG8 GNAZ PPP1R9B
GNA15 GNG5 CARMIL2 GNG4 CNR2 GNAT2 GNG5B GNAT1 GNG10 GNAT3 GPR88

Identifier: GO:0009898
Synonyms: internal leaflet of plasma membrane; internal side of plasma membrane
Parent terms: is a cytoplasmic side of membrane; part of plasma membrane
Child terms with annotated genes: extrinsic component of cytoplasmic side of plasma membrane (50); cytoplasmic side of apical plasma membrane (1); cytoplasmic side of dendritic spine plasma membrane (1)
